praziquantel
Homo sapiens, DSigDB

Evidence: PubChem bioassay activity

Targets (1):
- ESR1 (estrogen receptor 1): Potency 54.4827 uM
